GO term: AP-1 adaptor complex
Species: Arabidopsis thaliana
Database: Gene Ontology annotations
Description: A heterotetrameric AP-type membrane coat adaptor complex that consists of beta1, gamma, mu1 and sigma1 subunits and links clathrin to the membrane surface of a vesicle; vesicles with AP-1-containing coats are normally found primarily in the trans-Golgi network. In at least humans, the AP-1 complex can be heterogeneric due to the existence of multiple subunit isoforms encoded by different genes (gamma1 and gamma2, mu1A and mu1B, and sigma1A, sigma1B and sigma1C).
Identifier: GO:0030121
Synonyms: HA1; HA1 clathrin adaptor
Parent terms: is a clathrin adaptor complex; part of clathrin coat of trans-Golgi network vesicle
Aspect: cellular component
Evidence codes: IBA biological aspect of ancestor; IEA electronic annotation; IPI physical interaction; ISS sequence or structural similarity

Genes annotated directly (8):
- GAMMA-ADAPTIN 1 (gamma-adaptin 1): part of, IEA; IBA; ISS PMID:10229581
- AT4G23460 (Adaptin family protein): part of, IBA
- AT4G11380 (Adaptin family protein): part of, IBA
- AT1G10730 (Clathrin adaptor complexes medium subunit family protein): part of, IBA
- AP19 (associated protein 19): part of, IEA
- AT4G35410 (Clathrin adaptor complex small chain family protein): part of, IEA
- HAP13 (Clathrin adaptor complexes medium subunit family protein): part of, IPI with GAMMA-ADAPTIN 1 PMID:23733933; IBA
- AT1G60070 (Adaptor protein complex AP-1, gamma subunit): part of, IEA; IBA
